Activation B7-1 antigen (CD80)
Therapeutic Target Database, successful target

Gene: CD80
Synonyms: T-lymphocyte activation antigen CD80; LAB7; CTLA-4 counter-receptor B7.1; CD28LG1; CD28LG; BB1; B7
Function: T-cell proliferation and cytokine production is induced by the binding of CD28, binding to CTLA-4 has opposite effects and inhibits T-cell activation. Involved in the costimulatory signal essential for T-lymphocyte activation.

Drugs by highest clinical status
Approved: Abatacept (binder)
Phase 2a: RhuDex (inhibitor)
Phase 2: Galiximab; HS-110
Phase 1: CAR-T cells targeting CD80/86 (car-t-cell-therapy); MAXY-4 (inhibitor)
Terminated: Tolerimab
